Gene set: muc5ac
Species: Homo sapiens
Database: Harmonizome dataset GeneRIF Biological Term Annotations
Description: mucin 5AC, oligomeric mucus/gel-forming.  (NCBI Entrez Gene Database, 4586)
Set type: biological term
Association: gene-biological term associations from literature-supported statements describing functions of genes
Measurement: association by literature curation

Genes (102):
ADAM17, AGR2, AKT1, ALOX12B, AMACR, APC, AQP5, ATOH1, CAMP, CCL2, CCL20, CCR2, CCR6, CDH1, CDX2, CFTR, CHUK, CLCA1, CREB1, CREBBP, CTTN, CXCL8, DUOX1, DUSP1, EGF,
EGFR, ELANE, ETS1, F2RL1, FUT1, GAD1, GLI1, HDAC2, HES1, HIF1A, HSPA4, IKBKB, IL13, IL1B, IL31, IL31RA, IL4, KRAS, LEPR, MAPK1, MAPK14, MAPK3, MAPK8, MIR146A, MME,
MMP7, MMP9, MUC1, MUC16, MUC17, MUC2, MUC3A, MUC3B, MUC4, MUC5AC, MUC5B, MUC6, MUC8, MYD88, NFAT5, NFE2L2, NOTCH1, NOX1, NOX4, NQO1, NR3C1, NRG1, NRP1, PAK2, PAK4,
PDE4B, POMC, PTGER4, PTGS2, PTPN11, RGS4, RPS6KA5, S100A12, S100A8, S100A9, SCG2, SLC26A4, SMAD4, SOX2, SP1, SPDEF, SPHK1, STAT6, TFF1, TFF2, TFF3, TGFA, TLR4, TNF, TRAF6,
WT1, ZFHX3
